Disease: hepatic veno-occlusive disease
Species: Xenopus tropicalis
Database: Alliance of Genome Resources disease annotations
Description: A hepatic vascular disease that is characterized by obstruction of some of the small veins of the liver.
Identifier: DOID:0080177
Synonyms: hepatic veno-occlusive diseases; sinusoidal obstruction syndrome
Parent terms: is a hepatic vascular disease; is a Veno-Occlusive Disease
Child terms with annotated genes: hepatic venoocclusive disease with immunodeficiency (1)
Evidence codes: IEA electronic annotation

Associated genes (31):
- adamts13 (ADAM metallopeptidase with thrombospondin type 1 motif 13): marker via orthology, IEA based on ADAMTS13 (Hsa)
- azgp1 (provisional) (alpha-2-glycoprotein 1, zinc-binding (provisional)): implicated via orthology, IEA based on HFE (Hsa)
- gstm1 (glutathione S-transferase mu 1): implicated via orthology, IEA based on GSTM1 (Hsa)
- hmox1 (heme oxygenase 1): implicated via orthology, IEA based on Hmox1 (Rno)
- LOC100490728 (major histocompatibility complex class I-related gene protein-like): implicated via orthology, IEA based on HFE (Hsa)
- mhc1-uaa (major histocompatibility complex, class I, UA alpha chain): implicated via orthology, IEA based on HFE (Hsa)
- mhc1-uba1.2 (major histocompatibility complex, class 1, UB alpha chain, subfamily 1, member 2): implicated via orthology, IEA based on HFE (Hsa)
- mhc1-uba12 (major histocompatibility complex, class 1, UB alpha chain, subfamily 12): implicated via orthology, IEA based on HFE (Hsa)
- mhc1-uba13 (major histocompatibility complex, class 1, UB alpha chain, subfamily 13, member 1): implicated via orthology, IEA based on HFE (Hsa)
- mhc1-uba13.2 (major histocompatibility complex, class 1, UB alpha chain, subfamily 13, member 2): implicated via orthology, IEA based on HFE (Hsa)
- mhc1-uba13.3 (major histocompatibility complex, class 1, UB alpha chain, subfamily 13, member 3): implicated via orthology, IEA based on HFE (Hsa)
- mhc1-uba13.4 (major histocompatibility complex, class 1, UB alpha chain, subfamily 13, member 4): implicated via orthology, IEA based on HFE (Hsa)
- mhc1-uba14 (major histocompatibility complex, class 1, UB alpha chain, subfamily 14): implicated via orthology, IEA based on HFE (Hsa)
- mhc1-uba15 (major histocompatibility complex, class 1, UB alpha chain, subfamily 15): implicated via orthology, IEA based on HFE (Hsa)
- mhc1-uba16 (major histocompatibility complex, class 1, UB alpha chain, subfamily 16, member 1): implicated via orthology, IEA based on HFE (Hsa)
- mhc1-uba16.2 (major histocompatibility complex, class 1, UB alpha chain, subfamily 16 member 2): implicated via orthology, IEA based on HFE (Hsa)
- mhc1-uba16.3 (major histocompatibility complex, class 1, UB alpha chain, subfamily 16, member 3): implicated via orthology, IEA based on HFE (Hsa)
- mhc1-uba2.2 (major histocompatibility complex, class 1, UB alpha chain, subfamily 2, member 2): implicated via orthology, IEA based on HFE (Hsa)
- mhc1-uba4 (major histocompatibility complex, class 1, UB alpha chain, subfamily 4): implicated via orthology, IEA based on HFE (Hsa)
- mhc1-uba5 (major histocompatibility complex, class 1, UB alpha chain, subfamily 5): implicated via orthology, IEA based on HFE (Hsa)
- mhc1-uba6 (major histocompatibility complex, class 1, UB alpha chain, subfamily 6, member 1): implicated via orthology, IEA based on HFE (Hsa)
- mhc1-uba7.2 (major histocompatibility complex, class 1, UB alpha chain, subfamily 7, member 2): implicated via orthology, IEA based on HFE (Hsa)
- mhc1-uba7.3 (major histocompatibility complex, class 1, UB alpha chain, subfamily 7, member 3): implicated via orthology, IEA based on HFE (Hsa)
- mhc1-uba7.4 (major histocompatibility complex, class 1, UB alpha chain, subfamily 7, member 4): implicated via orthology, IEA based on HFE (Hsa)
- mhc1-uba7.5 (major histocompatibility complex, class 1, UB alpha chain, subfamily 7, member 5): implicated via orthology, IEA based on HFE (Hsa)
- mhc1-uba7.6 (major histocompatibility complex, class 1, UB alpha chain, subfamily 7, member 6): implicated via orthology, IEA based on HFE (Hsa)
- mhc1-uca (major histocompatibility complex, class 1, UC alpha chain): implicated via orthology, IEA based on HFE (Hsa)
- mhc1-uda (major histocompatibility complex, class 1, UD alpha chain): implicated via orthology, IEA based on HFE (Hsa)
- mmp9.2 (matrix metallopeptidase 9 gene 2): marker via orthology, IEA based on Mmp9 (Rno)
- mr1l (major histocompatibility complex, class I-related like): implicated via orthology, IEA based on HFE (Hsa)
- mthfr (methylenetetrahydrofolate reductase (NAD(P)H)): implicated via orthology, IEA based on MTHFR (Hsa)

Further genes annotated to more specific terms (1):
- sp110 (SP110 nuclear body protein)
